Set: STK31
Species: Homo sapiens
Database: Harmonizome dataset Pathway Commons Protein-Protein Interactions
Description: serine/threonine kinase 31. This gene is similar to a mouse gene that encodes a putative protein kinase with a tudor domain, and shows testis-specific expression. Alternative splicing results in multiple transcript variants encoding different isoforms. [provided by RefSeq, Jul 2008] (NCBI Entrez Gene Database, 56164)
Link: http://www.ncbi.nlm.nih.gov/gene/56164
Set type: interacting protein
Association: protein-protein associations from low-throughput or high-throughput protein-protein interaction data
Measurement: association by data aggregation

Genes (138):
- MYH7B (myosin heavy chain 7B)
- RPL7 (ribosomal protein L7)
- HSPA8 (heat shock protein family A (Hsp70) member 8)
- MYH4 (myosin heavy chain 4)
- RPS27L (ribosomal protein S27 like)
- RPL7A (ribosomal protein L7a)
- MYBBP1A (MYB binding protein 1a)
- ZC3HAV1 (zinc finger CCCH-type containing, antiviral 1)
- NEFH (neurofilament heavy chain)
- LAS1L (LAS1 like ribosome biogenesis factor)
- RPL17 (ribosomal protein L17)
- FXR2 (FMR1 autosomal homolog 2)
- CSE1L (chromosome segregation 1 like)
- SENP3 (SUMO specific peptidase 3)
- NRIP1 (nuclear receptor interacting protein 1)
- MYH14 (myosin heavy chain 14)
- ZFR (zinc finger RNA binding protein)
- KANK2 (KN motif and ankyrin repeat domains 2)
- GTF3C5 (general transcription factor IIIC subunit 5)
- ZSWIM9 (zinc finger SWIM-type containing 9)
- MYH7 (myosin heavy chain 7)
- GTF3C2 (general transcription factor IIIC subunit 2)
- EFTUD2 (elongation factor Tu GTP binding domain containing 2)
- LAMB1 (laminin subunit beta 1)
- PPRC1 (PPARG related coactivator 1)
- RRP12 (ribosomal RNA processing 12 homolog)
- RPS9 (ribosomal protein S9)
- FMR1 (fragile X messenger ribonucleoprotein 1)
- POLR1E (RNA polymerase I subunit E)
- BAIAP2L1 (BAR/IMD domain containing adaptor protein 2 like 1)
- ESR2 (estrogen receptor 2)
- RPS3 (ribosomal protein S3)
- PURA (purine rich element binding protein A)
- MRPS15 (mitochondrial ribosomal protein S15)
- EPS15L1 (epidermal growth factor receptor pathway substrate 15 like 1)
- RPS4X (ribosomal protein S4 X-linked)
- AKAP8 (A-kinase anchoring protein 8)
- ZFP91 (ZFP91 zinc finger protein, atypical E3 ubiquitin ligase)
- PIP (prolactin induced protein)
- MED4 (mediator complex subunit 4)
- NAT10 (N-acetyltransferase 10)
- NOLC1 (nucleolar and coiled-body phosphoprotein 1)
- GSN (gelsolin)
- HNRNPH2 (heterogeneous nuclear ribonucleoprotein H2)
- SMARCA5 (SNF2 related chromatin remodeling ATPase 5)
- HSPA1B (heat shock protein family A (Hsp70) member 1B)
- NEDD4 (NEDD4 E3 ubiquitin protein ligase)
- TTC21B (tetratricopeptide repeat domain 21B)
- HNRNPCL1 (heterogeneous nuclear ribonucleoprotein C like 1)
- LIMA1 (LIM domain and actin binding 1)
- EIF2A (eukaryotic translation initiation factor 2A)
- MED1 (mediator complex subunit 1)
- MED17 (mediator complex subunit 17)
- PTPN23 (protein tyrosine phosphatase non-receptor type 23)
- CWC15 (CWC15 spliceosome associated protein)
- VPS41 (VPS41 subunit of HOPS complex)
- RRP1B (ribosomal RNA processing 1B)
- RPL36AL (ribosomal protein L36a like)
- RBM28 (RNA binding motif protein 28)
- PTCD3 (pentatricopeptide repeat domain 3)
- RPS25 (ribosomal protein S25)
- BCLAF1 (BCL2 associated transcription factor 1)
- DOK6 (docking protein 6)
- ACTB (actin beta)
- CGN (cingulin)
- RPL23 (ribosomal protein L23)
- NOP56 (NOP56 ribonucleoprotein)
- NKRF (NFKB repressing factor)
- UBA52 (ubiquitin A-52 residue ribosomal protein fusion product 1)
- RIMS2 (regulating synaptic membrane exocytosis 2)
- MYO1D (myosin ID)
- RPS17 (ribosomal protein S17)
- RPLP0 (ribosomal protein lateral stalk subunit P0)
- SEMG2 (semenogelin 2)
- STAU1 (staufen double-stranded RNA binding protein 1)
- EXOSC4 (exosome component 4)
- PWP1 (PWP1 homolog, endonuclein)
- ESR1 (estrogen receptor 1)
- RFC1 (replication factor C subunit 1)
- MLLT1 (MLLT1 super elongation complex subunit)
- VMAC (vimentin type intermediate filament associated coiled-coil protein)
- DBN1 (drebrin 1)
- RPS13 (ribosomal protein S13)
- ZNF512B (zinc finger protein 512B)
- MRPS22 (mitochondrial ribosomal protein S22)
- MYO1C (myosin IC)
- GTF3C4 (general transcription factor IIIC subunit 4)
- SPTBN2 (spectrin beta, non-erythrocytic 2)
- MYH13 (myosin heavy chain 13)
- GNL3 (G protein nucleolar 3)
- WDR18 (WD repeat domain 18)
- RFC4 (replication factor C subunit 4)
- SURF6 (surfeit 6)
- MYL6 (myosin light chain 6)
- BAZ1A (bromodomain adjacent to zinc finger domain 1A)
- LRRC59 (leucine rich repeat containing 59)
- PKP3 (plakophilin 3)
- SHROOM3 (shroom family member 3)
- RRP1 (ribosomal RNA processing 1)
- POM121 (POM121 transmembrane nucleoporin)
- H4C6 (H4 clustered histone 6)
- H2BC12L (H2B clustered histone 12 like)
- RBM10 (RNA binding motif protein 10)
- SRRM2 (serine/arginine repetitive matrix 2)
- WNK4 (WNK lysine deficient protein kinase 4)
- NCOA3 (nuclear receptor coactivator 3)
- ACSM2B (acyl-CoA synthetase medium chain family member 2B)
- EXOSC10 (exosome component 10)
- MYLK2 (myosin light chain kinase 2)
- UBN1 (ubinuclein 1)
- PURB (purine rich element binding protein B)
- RPS16 (ribosomal protein S16)
- MKI67 (marker of proliferation Ki-67)
- RPL10A (ribosomal protein L10a)
- UBR3 (ubiquitin protein ligase E3 component n-recognin 3)
- ZC3H18 (zinc finger CCCH-type containing 18)
- GTF3C3 (general transcription factor IIIC subunit 3)
- FTSJ3 (FtsJ RNA 2'-O-methyltransferase 3)
- RPL29 (ribosomal protein L29)
- RBM14 (RNA binding motif protein 14)
- NEBL (nebulette)
- GCC2 (GRIP and coiled-coil domain containing 2)
- SMN2 (survival of motor neuron 2, centromeric)
- RFC2 (replication factor C subunit 2)
- RPS11 (ribosomal protein S11)
- ZNF638 (zinc finger protein 638)
- COIL (coilin)
- CPT1A (carnitine palmitoyltransferase 1A)
- DDX50 (DExD-box helicase 50)
- RPL18A (ribosomal protein L18a)
- PELP1 (proline, glutamate and leucine rich protein 1)
- RPS26 (ribosomal protein S26)
- PSMD12 (proteasome 26S subunit, non-ATPase 12)
- RPS18 (ribosomal protein S18)
- MIDEAS (mitotic deacetylase associated SANT domain protein)
- CNTRL (centriolin)
- SPOUT1 (SPOUT domain containing methyltransferase 1)
- LACTB (lactamase beta)
